oblique facial clefting 1
Homo sapiens, Alliance of Genome Resources disease annotations

An orofacial cleft characterized by a congenital unilateral or bilateral oculo-facial defect beginning at the upper lip lateral to the Cupid's bow, then running lateral to the nasal wing, ending at the the lower eyelid lateral to the inferior punctum that has material basis in heterozygous mutation in the SPECC1L gene on chromosome 22q11.23.

Identifier: DOID:0111706
Synonyms: OBLFC1; oblique facial clefts; Oculomaxillofacial Dysostosis; oculomaxillofacial dysplasia with oblique facial clefts; Richieri Costa Gorlin syndrome; Tessier number 4 facial cleft
Parent terms: is a orofacial cleft; is a autosomal dominant disease; is a Crouzon syndrome; is a Maxillofacial Abnormalities; is a Eye Abnormalities
Evidence codes: IAGP association of genotype and phenotype

Associated genes (1):
- SPECC1L (sperm antigen with calponin homology and coiled-coil domains 1 like): implicated, IAGP
